Gene list: SU-DHL-10
Species: Homo sapiens
Database: Harmonizome dataset COSMIC Cell Line Gene Mutation Profiles
Set type: cell line
Association: gene-cell line associations by mutation of gene in cell line
Measurement: gene mutation by data aggregation

Genes (297):
EP300, ATP1A3, HIC2, SYCP2L, HACL2, CYLD, CFAP43, CYP11B2, MAGI2, USP17L2, SYMPK, SIMC1, FAM114A1, EFTUD2, ATP6V0A2, PCDHB14, GNAI2, SAMD9, HLA-C, DACH1, FRMPD1, KIF13B, ATM, PTPRD, ABCB4,
PPIP5K1, CHD8, GASK1B, ATP13A3, STK3, OSBPL1A, UBE2K, ACIN1, ROM1, GLT6D1, SPATA13, PYGO1, UNC13A, SNX9, MDN1, XIRP2, TJP3, LILRB1, PMS2, CDHR3, COL4A1, DOCK2, CHD6, ZNF805, MAPK4,
FHOD1, CALCR, LATS2, LPIN1, SPEF2, RIN3, DTHD1, PRKCD, MIS18BP1, CEP126, BACH1, TREX2, DNAH11, NODAL, DTX2, AGER, AANAT, KIF2B, KRT40, C1QTNF6, TTLL8, ARHGAP30, B3GLCT, TNNI3K, TP53,
H2AC17, VIPR1, MR1, OXGR1, ZNF891, TANC1, B3GALT5, GPBP1L1, PLXNA4, FAT3, PKHD1, LSS, FOXO3, GSPT1, PLEKHG4, SNX33, NOS3, GJB7, TEP1, KCNIP4, ZBTB37, PRKCG, ABCC2, PCDH15, MFAP2,
GSAP, CDH23, TATDN1, INHBA, CNTN2, NALF1, RABGAP1L, KRTAP21-1, CXCR2, ABCD4, ABCA1, CASZ1, CCZ1, NES, GUCY1A1, IGSF10, RPH3A, ZDHHC6, ZNF354B, PRIM2, AFP, APBA1, AXIN2, PIK3CB, HIBCH,
WFIKKN1, DOP1B, TET1, CECR2, CARMIL1, ACE2, ZNF596, AAGAB, ZNF878, RIPOR1, NOTCH1, EZH2, COL4A2-AS2, MIOS, CEND1, RNF217, MUC16, SETBP1, N4BP2L2, ABCA3, ADD2, GOLGA8H, TNFRSF14, CASP8, OS9,
MYC, MED13, COG6, SORCS1, FRG1BP, TMPRSS11E, ART3, DLG3, FARP1, BTAF1, SESN3, ATG2A, OR2G2, USP5, ZNF598, KLHL6, CDK4, MYLK2, SRGAP2, MRPL47, IGF2BP2, SH2B2, RHOBTB3, KCTD19, ADAR,
NDUFA12, KAT6B, EPB41L5, MPP4, NBN, HRNR, RBM12B, GLB1L3, TSHZ3, EHD3, RRP1B, RNF150, FBXO41, NBPF10, COL9A1, PTPRZ1, GP1BA, PDCD6, SGCA, CAPN12, CA10, LRRN3, ARHGAP21, KRT83, IQCF6,
CRYGD, KCNK9, LRP4, ZNF208, HTR1B, KRAS, WDR59, VPS16, RABEP2, GPR12, SLC25A32, NSMF, MAMLD1, SORBS3, MED27, HBS1L, SEMA4D, MED1, IRF8, PCDH17, NAT1, NBEA, ZNF264, RRP36, DUSP8,
ZAR1, COL27A1, MACF1, DHX8, CSF1R, STRC, C5, ADAMTSL2, MYO9B, GIGYF2, WEE2, PTEN, SPATA1, GH2, DDX5, BRD1, FN1, CDCA2, NCAM2, DHX37, FIGN, FLG, PRDM1, SLC38A2, ANKRD53,
MYBPC1, RYR2, CUL9, USH2A, PTPN3, FBN1, DDAH2, TMEFF2, NAP1L4, ARFGEF3, ITGAV, ESPL1, YTHDC1, CACNA1F, ZNF766, SLC12A3, ARL14, CEP152, FANCI, ZNF135, KMT2D, STAM, NCOA3, JMJD1C, PIK3C2A,
SMIM43, ARPC1A, TMEM87B, LAMA4, FAM185A, TP53BP2, CCDC138, PRAMEF10, PTCH1, LRRC37B, RNF213, PPP4R3B, UPB1, ARID1B, RPGRIP1L, RBFOX3, BCAM, LAPTM4B, QTGAL, ADCK2, PTCH2, SCN3A
